# plus-end directed microfilament motor activity

Organism: Xenopus tropicalis
Source: Gene Ontology annotations
Aspect: molecular function
Evidence codes: IBA biological aspect of ancestor

A motor activity that generates movement along a microfilament towards the plus end, driven by ATP hydrolysis. The minus end of an actin filament is the end that does not preferentially add actin monomers.

Genes annotated directly (1):
- myo10 (myosin 10): enables, IBA

Identifier: GO:0060002
Synonyms: barbed-end directed actin-filament motor activity; plus-end directed actin-filament motor activity
Parent terms: is a microfilament motor activity
